Gene list: PMC8906552-supp 078754.121 Supplemental Table S2.xlsx-CLR-geneName DCLK3
Species: Homo sapiens
Database: Enrichr library Rummagene kinases
Study: PMC8906552
Set type: gene sets mined from supplementary tables of open-access papers
Resource: https://rummagene.com/

Genes (561):
AARS1, AATF, ABCB6, ABCC4, ABHD2, ABI1, AFF1, AFF4, AGTPBP1, AKAP7, ANK1, ANKIB1, ANKRD12, ANKRD13C, ANKRD17, ANKRD42, ANP32B, ANP32E, APLF, AREL1, ARHGAP12, ARHGEF12, ARID1A, ARID4A, ARID4B,
ARL13B, ASAP1, ASH1L, ASH2L, ASPH, ASXL1, ATAD2, ATF2, ATG2B, ATOSA, ATP2B1, ATP5F1C, ATP6V0A1, ATP7A, ATXN2, AURKA, AZIN1, BACH1, BARD1, BAZ1B, BAZ2A, BBOF1, BCAS3, BMP2K, BMPR2,
BNIP3L, BPTF, BRAF, BRAP, BRIP1, BROX, BRWD1, BTBD7, CACYBP, CALM2, CAMSAP1, CAPRIN1, CAPZA1, CARNMT1, CCDC126, CCDC66, CCDC7, CCDC9, CCDC91, CCT2, CDC27, CDH1, CDK8, CDYL, CEP135,
CEP192, CEP20, CEP70, CEP85, CEPT1, CHD1, CHD2, CHD4, CHMP5, CHPT1, CLIP1, CLK1, CLPX, CMPK1, CNOT10, CNOT2, CNOT6L, CNOT8, CORO1C, CPEB4, CPSF6, CREB3L1, CREBBP, CREBRF, CRKL,
CRY1, CSE1L, CSNK1G3, DCP2, DCUN1D1, DCUN1D4, DDHD1, DDI2, DDX17, DDX21, DDX3Y, DEK, DENND4A, DHX33, DKC1, DLG1, DMC1, DNA2, DNAJB6, DNAJC2, DNAJC3, DNAJC5, DNAJC6, DNASE2, DNTTIP2,
DOT1L, DPF3, DVL2, DYNC1H1, ECPAS, ECT2, EIF2AK1, EIF3B, EIF3H, EIF3J, EIF4G2, EIF5, ELF1, ELF2, ELK4, EMC3, EMSY, EP300, EPB41, EPRS1, EPS15, ERBIN, ESYT2, EZH1, FAM133A,
FAM133B, FAM13B, FAM53B, FBRS, FBXO30, FBXO7, FBXO9, FBXW7, FCHO2, FGFR1OP2, FHDC1, FIP1L1, FKBP5, FKBP8, FLACC1, FLCN, FNIP1, FOXO3, FOXP1, FXR1, GAB1, GAPVD1, GATAD2A, GATAD2B, GCLM,
GCN1, GDI2, GGA3, GGNBP2, GLS, GLYR1, GMPS, GNB1, GOLGA4, GON4L, GPBP1, GPBP1L1, GPHRA, GPHRB, GRAMD4, GSE1, HAGH, HAT1, HBP1, HBS1L, HDAC5, HECTD4, HERC1, HIPK2, HIPK3,
HMGCS1, HNRNPA2B1, HNRNPC, HNRNPCL1, HNRNPCL2, HNRNPCL4, HNRNPH3, HNRNPM, HNRNPU, HP1BP3, HSF5, HSPA9, IARS1, IGF2R, IL6ST, ILKAP, ILRUN, INTS6, INTS6L, IQSEC1, JMJD1C, KANSL1L, KDM1A, KDM4C, KDM5A,
KDM5B, KDM6A, KHDC4, KIAA0232, KIF15, KIF20B, KIF23, KLHL24, KLHL8, KMT2C, KMT2E, KTN1, LAMP1, LARP1B, LCLAT1, LDLR, LINS1, LPIN2, LRBA, LRCH3, LUC7L3, MACO1, MAN1A1, MAN1A2, MAN2A1,
MANBA, MAP3K1, MAP4K5, MAPK1, MARF1, MBNL2, MBOAT2, MCM10, MCM5, MDM2, MED13, METTL3, METTL8, MGA, MIB1, MICU1, MIER1, MINDY3, MINPP1, MIS18BP1, MITD1, MKLN1, MORC3, MORF4L1, MPP1,
MTMR3, MYBL2, N4BP2L2, NAB1, NAP1L4, NARS1, NBAS, NCAPG, NCOA4, NEIL3, NEK1, NEMF, NF1, NFAT5, NFATC3, NHLRC2, NIPBL, NR3C1, NSD3, NUDT4, NUP153, NUP42, NUP54, NUP98, NUSAP1,
NXF1, OAT, OFD1, OGDH, OGT, OPTN, ORC4, PAIP2, PALS1, PCM1, PCMTD1, PCNT, PDHX, PDK1, PER1, PHACTR4, PHC3, PHF12, PHF21A, PHIP, PHLPP2, PICALM, PIK3C2A, PIP4K2A, PITHD1,
PKN2, PLCL2, PLEKHM1, PMS2, PNN, POC1B, POLE2, POLG2, POLR2A, PPHLN1, PPIL4, PPM1B, PPM1D, PPP2CA, PPP6R1, PRRC2C, PSMA7, PSMD2, PSME4, PTBP3, PTGES3, PTP4A2, PTPN4, PTPRA, PTTG1IP,
QKI, RAB3IP, RAB7A, RABGAP1L, RAD23B, RANBP2, RANBP9, RAPGEF2, RARS1, RBL1, RBM33, RBM39, RCL1, RELL1, RERE, REV1, REV3L, RFC1, RHAG, RHBDD1, RHOBTB3, RHOT1, RICTOR, RIOK3, RLF,
RMC1, RMND5A, RNF10, RNF13, RNF169, RNF19A, RNF217, RNF24, RPRD1B, RRAD, RSF1, RSRC1, RSRC2, RTN3, RTN4, SAFB, SAFB2, SART3, SBDS, SCAF4, SCAF8, SCLT1, SCMH1, SCYL2, SDE2,
SDF4, SEC24B, SEC62, SECISBP2, SENP2, SETD2, SETD3, SF3B3, SFPQ, SGMS1, SIDT2, SIK3, SIRT1, SIRT5, SKA3, SKIL, SKP1, SLAIN2, SLC38A2, SLC39A8, SLK, SLTM, SMARCA5, SMC4, SMG1,
SNX5, SOD2, SOX6, SPAG9, SPECC1, SPEN, SPPL3, SQSTM1, SRCAP, SRPK1, SRRM2, SSX2IP, STAG1, STAG2, STAM, STIL, STK17B, STK4, STRN3, STT3B, STX5, SUCO, SWT1, SYF2, TAB2,
TASOR, TAX1BP1, TBC1D14, TBC1D31, TBCEL, TBPL1, TCEA1, TCEANC, TCF25, TERF2, TET2, TFRC, TIMM23, TIMM23B, TLCD4, TM9SF3, TMCC2, TMED2, TMEM138, TMEM165, TMEM50A, TMEM59, TNFRSF21, TNPO1, TOP1,
TOR1AIP2, TRA2A, TRA2B, TRAK2, TRIM24, TRPM7, TRRAP, TUT4, TUT7, TXLNG, TXNDC16, UBAC2, UBAP1, UBAP2, UBAP2L, UBE2F, UBE2G1, UBE2K, UBE2Q2, UBE3A, UBN2, UBQLN1, UBR2, UBR3, UBR5,
UBXN4, UBXN7, UCHL3, UGGT2, UIMC1, UPF2, UQCRC2, USP1, USP12, USP15, USP25, USP32, USP33, USP42, USP48, USP6, USP7, USP9X, UXS1, VAPA, VAPB, VPS13A, VPS13B, VRK1, VRK2,
WAPL, WASHC2A, WASHC2C, WNK1, XPO1, XPO7, XRN1, YIPF6, YTHDF2, YWHAZ, YY1AP1, ZBTB35, ZBTB44, ZBTB7A, ZC3H11A, ZC3H11B, ZC3H13, ZC3H6, ZC3HAV1, ZCCHC2, ZCCHC7, ZCCHC8, ZEB1, ZFAND6, ZFC3H1,
ZKSCAN1, ZMYM4, ZMYM5, ZMYND8, ZNF148, ZNF207, ZNF236, ZNF451, ZNF638, ZNFX1, ZRANB1
